Organism: Homo sapiens
Source: DGIdb

Targets (6):
- BCL2L1 (BCL2 like 1): inhibitor; DTC, GuideToPharmacology
- PTEN (phosphatase and tensin homolog): JAX-CKB
- FGFR2 (fibroblast growth factor receptor 2): JAX-CKB
- PIK3CA (phosphatidylinositol-4,5-bisphosphate 3-kinase catalytic subunit alpha): JAX-CKB
- BCL2 (BCL2 apoptosis regulator): inhibitor; GuideToPharmacology
- BCL2L2 (BCL2 like 2): inhibitor; GuideToPharmacology

Compound: ABT-737
